Organism: Dictyostelium discoideum
Source: Gene Ontology annotations
Aspect: molecular function
Evidence codes: IBA biological aspect of ancestor; IEA electronic annotation; IPI physical interaction

Genes annotated directly (4):
- dlcA (Tctex-1 family protein): enables, IBA
- dlcC: enables, IBA; IEA
- dhcA: enables, IPI with dicA PMID:10336435; IEA; IBA
- dlcB: enables, IBA

GO term: dynein intermediate chain binding
Binding to an intermediate chain of the dynein complex.
Identifier: GO:0045505
Parent terms: is a protein binding
